Organism: Homo sapiens
Source: Harmonizome dataset Reactome Pathways 2014
Set type: pathway

Genes (87):
AASDHPPT, ABCC1, ABCD4, ACACA, ACACB, ACP5, AMN, AOX1, BTD, CBLIF, CD320, COASY, CTRB1, CTRB2, CUBN, CYB5A, CYB5R3, CYP8B1, DHFR, DHFR2, ENPP1, FASN, FLAD1, FPGS, GPHN,
GSTO1, GSTO2, HLCS, LMBRD1, MCCC1, MCCC2, MMAA, MMAB, MMACHC, MMADHC, MMUT, MOCOS, MOCS1, MOCS2, MOCS3, MTHFD1, MTHFR, MTR, MTRR, NADK, NADSYN1, NAMPT, NAPRT, NFS1, NMNAT1,
NMNAT2, NMNAT3, PANK1, PANK2, PANK3, PANK4, PC, PCCA, PCCB, PDXK, PDZD11, PNPO, PPCDC, PPCS, PRSS1, PRSS3, PTGIS, PTGS2, QPRT, RFK, SHMT1, SLC19A1, SLC19A2, SLC19A3, SLC23A1,
SLC23A2, SLC25A16, SLC25A32, SLC2A1, SLC2A3, SLC46A1, SLC52A3, SLC5A6, TCN1, TCN2, THTPA, TPK1

Set: Defective BTD causes biotidinase deficiency
